ZNF713 (zinc finger protein 713)
Homo sapiens, ChEA3 tissue library, all tissues

Content: genes co-expressed with the factor in samples of this tissue

Co-expressed genes (300):
ZBTB8B, ZNF793, FAM221A, RP11-307A17.2, USHBP1, CA5A, TCF23, C5AR2, HINFP, C2orf92, RPS6KA5, TSLIG3C, ZNF556, MPV17L, SLC35E3, TRIM73, HCAR1, HERC2P5, AP4S1, ZBTB8A, HERC2P8, ZNF891, MCF2L2, AC156455.2, ZNF665,
RP5-1000K24.2, NPFFR1, C2orf81, CTD-2521M24.4, TMEM192, SAG, PKD1L2, OLA1P3, CFAP97D1, RILPL1, DISP2, SLC9A4, LRMDA, NUGGC, IZUMO2, AP006285.1, AP006285.2, AGO3, ZBTB25, C4orf36, ZNF26, TMEM266, CYP3A43, MORN3, AL354828.2,
ZNF382, CRX, RP11-15G8.1, ZNF674, ZNF785, IDO2, KLHL33, ZNF431, GEMIN6, FAM227A, RP11-286N22.8, TMEM213, P2RX5-TAX1BP3, XKR9, WTIP, RP11-270M14.1, OPRD1, OLA1P2, ZKSCAN3, F2RL3, ZNF716, RAD51D, ZNF383, CTC-281F24.3, AC074019.2,
CEACAM22P, C15orf40, CCDC122, ACBD7, SLC25A16, GTF2IRD2, RP11-586D19.1, YWHAQP5, ZNF726, PDE6A, RP11-111M22.2, CRPPA, BCAS4, ZNF506, ADGRD2, PCDHA4, SLC36A2, LRRC57, SLC27A5, PEX26, GABPB2, AC110926.4, AC016712.1, OR7D2, PCDHA9,
CMB9-22P13.1, AC025335.1, OPA3, PPP5D1P, ZNF445, MPLKIP, CNR2, CATSPER2, CATSPERG, RP11-551L14.4, PRR19, ZNF99, PSPN, ATP1A4, KCTD19, RP11-2I17.1, RNFT2, ZNF814, STRC, AC073065.3, LHFPL5, ZNF347, SPIRE2, ZNF283, RP11-229P13.2,
EFCAB11, LINC02210, HNRNPA1P54, TMEM105, NMNAT1, CHST12, CCDC30, RP11-566K19.12, WDPCP, ZNF8, PSMG4, TCEANC2, TRIM72, KB-1980E6.2, MTND4P30, TMEM116, FBXO48, RPLP0P2, ZNF774, MRPS17P1, TAF8, GTF2IP7, ASB3, ZSCAN5A, IGHVII-30-43,
KCNG4, LRRC36, RPP14, PTGES3L, PDZD7, SPRYD4, C1orf167, FAAP24, DOCK8-AS1, TSPAN10, DAND5, ASPA, CDKL5, TOGARAM2, ZNF70, NCMAP, METTL2B, AC010886.2, XPNPEP3, ABHD1, RSPH3, HAP1, PGBD4, ASB18, MTFMT,
PGM5P2, TCTN1, ZNF843, PLA2G4C, RDH13, LRTOMT, UBXN2A, PCDHB1, ADAMTSL3, CHAF1B, MANSC1, PDE4C, ZNF850, PCDHGA8, ELMOD3, SPACA6, ZDHHC24, RPS6P20, ZNF273, CHRNA7, ORAI2, RP11-1016B18.1, TMEM212, TLCD2, ADRA1A,
AP1M1, ELOCP33, CABP4, MBD5, TSSC2, ZC3H8, BCL2L14, VWA5B1, RP11-44D5.1, RP11-153M7.3, CCDC38, ZNF554, HTN1, RP5-961K14.2, GNRHR2, HELB, SEC14L6, PCDHB13, PAAF1, SMYD4, SPINK9, CIBAR1P2, KCNMB1, ZNF829, ZNF527,
CLN3, PSMD10P2, NOS1, TRMT10B, ORC4, CATIP, CSPG4P12, MYCBPAP, ZNF169, ZDHHC15, KRT42P, OPHN1, SUZ12P1, ATP6AP1L, AL353898.1, PRSS27, ZNF557, ACOT11, BNIP3P28, CFAP92, EFCAB12, RP11-347C12.3, OR7E94P, ZNF396, CMC2,
KIR3DX1, DRC8, BNIP3P37, CYSLTR1, SCAND2P, USP8, AC010287.1, TERB1, DAPK2, KIF6, ZNF626, RP3-499B10.3, SRGAP3, CRYBB2P1, FAM228B, RP11-583F2.1, GRAMD4P3, ZNF320, AC012454.4, RPAIN, PLA2G2C, BCL2L15, RP11-77H9.1, ODAPH, RP11-1348G14.1,
ZNF442, CYP27C1, RP11-570L14.1, GPALPP1, FTO, GPR82, ZNF7, ZNF385C, CCNB3P1, CYB5R5, EXD1, WDR73, HOOK3, AC000367.1, RHBG, SLC26A8, MSANTD1, ZNF587, CASP16P, XKR4, DZANK1, FRMPD1, SH2D6, SLC19A4P, BTBD7P1
